Organism: Arabidopsis thaliana
Source: Gene Ontology annotations
Aspect: molecular function
Evidence codes: IDA direct assay

Genes annotated directly (1):
- OMT1 (O-methyltransferase 1): enables, IDA PMID:10700397

GO term: myricetin 3'-O-methyltransferase activity
Catalysis of the reaction: S-adenosyl-L-methionine + myricetin = S-adenosyl-L-homocysteine + laricitrin.
Identifier: GO:0033799
Parent terms: is a O-methyltransferase activity; is a S-adenosylmethionine-dependent methyltransferase activity
